# GO0010700 negative regulation of norepinephrine secretion

Organism: Mus musculus
Source: miEAA, miRWalk GO mature

microRNAs (3):
mmu-miR-15a-5p, mmu-miR-297a-5p, mmu-miR-340-5p
